Organism: Mus musculus
Source: miEAA, NPInter mature

microRNAs (14):
mmu-miR-138-1-3p, mmu-miR-181d-5p, mmu-miR-1981-5p, mmu-miR-290a-3p, mmu-miR-292a-3p, mmu-miR-293-3p, mmu-miR-30a-3p, mmu-miR-30b-3p, mmu-miR-30c-2-3p, mmu-miR-30d-5p, mmu-miR-30e-3p, mmu-miR-330-3p, mmu-miR-384-3p, mmu-miR-6240

microRNA set: Usp2
